# CLEC9A+ dendritic cell, Periodontium

Organism: Homo sapiens
Source: CellMarker 2.0
Tissue: Periodontium
Condition: normal

Marker genes (1):
- CLEC9A (C-type lectin domain containing 9A): experiment (PMID 35154475)

Papers: Single-cell RNA landscape of the osteoimmunology microenvironment in periodontitis. Theranostics 2022 (PMID 35154475)
